Organism: Homo sapiens
Source: Enrichr library lncHUB lncRNA Co-Expression
Set type: genes whose expression correlates most with the named gene across public RNA-seq samples
Resource: https://amp.pharm.mssm.edu/lnchub/

Genes (100):
AARD, AFF3, AFF4, ANKRD30A, APBB2, AR, ARFGEF1, ARHGAP35, ARHGDIB, ART4, ATOSA, BCL2, BPNT2, C12orf60, CERS6, CPNE3, CRISPLD1, CT62, DCAF10, DENND1B, EIF3H, ELP2, ESR1, EVL, FAM241A,
FNIP1, FRS2, FSIP1, GASK1B, GATA3, GFRA1, GOLGB1, GRPR, HCAR1, HECTD2, IL6ST, INPP4B, IRX5, KCTD3, LGALS8, LMX1B, LRBA, LURAP1L, LYPLA1, MGP, MRPS30, MRTFB, NBN, NBPF4, NBPF6,
NCOA2, NDUFAF6, NEK10, NHERF1, NPY1R, NPY5R, PANK3, PARD6B, PBX1, PCMTD1, PI15, PLEKHF2, POTED, PPM1J, PRLR, RAB2A, RAB30, RABEP1, RAD21, RAD50, RB1CC1, RERG, SGK3, SLC30A8, SLC38A1,
SLC4A7, SMCO3, SPOPL, STAU2, STC2, STH, TBC1D9, TMA16, TPD52, TRPS1, TSPAN13, TTC6, UBR5, UBXN2B, UTP23, VAV3, VCPIP1, VIRMA, WWP1, XBP1, ZBTB41, ZNF552, ZNF705EP, ZNF75A, ZNF92

Gene list: RERG-IT1
